microRNA set: GO0035748 myelin sheath abaxonal region
Species: Mus musculus
Database: miEAA, miRWalk GO mature

microRNAs (5):
mmu-miR-124-3p, mmu-miR-223-3p, mmu-miR-26a-5p, mmu-miR-362-5p, mmu-miR-7b-5p
